microRNA set: SIRT2
Species: Homo sapiens
Database: miEAA, NPInter mature

microRNAs (5):
hsa-miR-208a-3p, hsa-miR-208b-3p, hsa-miR-346, hsa-miR-499a-3p, hsa-miR-892c-3p
